Organism: Homo sapiens
Source: Probes & Drugs

Targets (11):
- HDAC1 (histone deacetylase 1): biochemical pActivity 7.17; cellular pActivity 7.32
- HDAC10 (histone deacetylase 10): biochemical pActivity 6.77
- HDAC11 (histone deacetylase 11): biochemical pActivity 6.77
- HDAC2 (histone deacetylase 2): biochemical pActivity 6.77
- HDAC3 (histone deacetylase 3): biochemical pActivity 6.77
- HDAC4 (histone deacetylase 4): biochemical pActivity 7.49; cellular pActivity 7.5
- HDAC5 (histone deacetylase 5): biochemical pActivity 6.77
- HDAC6 (histone deacetylase 6): biochemical pActivity 6.64; cellular pActivity 7.39
- HDAC7 (histone deacetylase 7): biochemical pActivity 6.77
- HDAC8 (histone deacetylase 8): biochemical pActivity 6.77
- HDAC9 (histone deacetylase 9): biochemical pActivity 6.77

Compound: PD183139
